# negative regulation of lamellocyte differentiation (GO:0035204)

Organism: Drosophila melanogaster
Source: FlyEnrichr library GO Biological Process 2018
Set type: genes annotated to a Gene Ontology biological process

Genes (10):
cher, CSN5, He, heix, krz, lwr, N, neur, Ser, Ulp1
